Kinase: HCK (HCK proto-oncogene, Src family tyrosine kinase)
Species: Homo sapiens
Database: KEA3, The Kinase Library library
Content: substrates predicted from peptide-array kinase motifs

Predicted substrates (71):
- ALK (ALK receptor tyrosine kinase)
- ANKRD26 (ankyrin repeat domain 26)
- ARAP3 (ArfGAP with RhoGAP domain, ankyrin repeat and PH domain 3)
- ARHGEF12 (Rho guanine nucleotide exchange factor 12)
- ARHGEF15 (Rho guanine nucleotide exchange factor 15)
- ARHGEF2 (Rho/Rac guanine nucleotide exchange factor 2)
- CDK1 (cyclin dependent kinase 1)
- CDK11A (cyclin dependent kinase 11A)
- CDK11B (cyclin dependent kinase 11B)
- CDK16 (cyclin dependent kinase 16)
- CDK17 (cyclin dependent kinase 17)
- CDK2 (cyclin dependent kinase 2)
- CDK3 (cyclin dependent kinase 3)
- CDK5 (cyclin dependent kinase 5)
- CHD1 (chromodomain helicase DNA binding protein 1)
- CHERP (calcium homeostasis endoplasmic reticulum protein)
- CKB (creatine kinase B)
- CSNK2A2 (casein kinase 2 alpha 2)
- CYP19A1 (cytochrome P450 family 19 subfamily A member 1)
- DAPP1 (dual adaptor of phosphotyrosine and 3-phosphoinositides 1)
- DOK3 (docking protein 3)
- DPH6 (diphthamine biosynthesis 6)
- ELP3 (elongator acetyltransferase complex subunit 3)
- EXPH5 (exophilin 5)
- FAT2 (FAT atypical cadherin 2)
- FHOD1 (formin homology 2 domain containing 1)
- FYN (FYN proto-oncogene, Src family tyrosine kinase)
- GTF2E1 (general transcription factor IIE subunit 1)
- INPP5D (inositol polyphosphate-5-phosphatase D)
- KAT2B (lysine acetyltransferase 2B)
- KLC2 (kinesin light chain 2)
- LANCL1 (LanC like glutathione S-transferase 1)
- LILRB1 (leukocyte immunoglobulin like receptor B1)
- LILRB2 (leukocyte immunoglobulin like receptor B2)
- LILRB3 (leukocyte immunoglobulin like receptor B3)
- LIME1 (Lck interacting transmembrane adaptor 1)
- LSM14B (LSM family member 14B)
- MAGI1 (membrane associated guanylate kinase, WW and PDZ domain containing 1)
- NDFIP2 (Nedd4 family interacting protein 2)
- NPM1 (nucleophosmin 1)
- NTRK1 (neurotrophic receptor tyrosine kinase 1)
- OSBPL11 (oxysterol binding protein like 11)
- PAG1 (phosphoprotein membrane anchor with glycosphingolipid microdomains 1)
- PARD3 (par-3 family cell polarity regulator)
- PDGFRB (platelet derived growth factor receptor beta)
- PGRMC1 (progesterone receptor membrane component 1)
- PI4KA (phosphatidylinositol 4-kinase alpha)
- PIEZO1 (piezo type mechanosensitive ion channel component 1 (Er blood group))
- PIK3R2 (phosphoinositide-3-kinase regulatory subunit 2)
- PLXNB1 (plexin B1)
- PPBP (pro-platelet basic protein)
- RABGAP1L (RAB GTPase activating protein 1 like)
- RASA1 (RAS p21 protein activator 1)
- RET (ret proto-oncogene)
- RFTN1 (raftlin, lipid raft linker 1)
- RPL4 (ribosomal protein L4)
- SHANK2 (SH3 and multiple ankyrin repeat domains 2)
- SIPA1L1 (signal induced proliferation associated 1 like 1)
- SIT1 (signaling threshold regulating transmembrane adaptor 1)
- SKAP1 (src kinase associated phosphoprotein 1)
- SKAP2 (src kinase associated phosphoprotein 2)
- SNRNP70 (small nuclear ribonucleoprotein U1 subunit 70)
- SON (SON DNA and RNA binding protein)
- SRC (SRC proto-oncogene, non-receptor tyrosine kinase)
- SYNE2 (spectrin repeat containing nuclear envelope protein 2)
- U2SURP (U2 snRNP associated SURP domain containing)
- VAV1 (vav guanine nucleotide exchange factor 1)
- VAV2 (vav guanine nucleotide exchange factor 2)
- VAV3 (vav guanine nucleotide exchange factor 3)
- YES1 (YES proto-oncogene 1, Src family tyrosine kinase)
- ZCCHC3 (zinc finger CCHC-type containing 3)
